# Foxo4

Organism: Rattus norvegicus
Source: miEAA, miRTarBase mature

microRNAs (1):
- rno-miR-23b-5p
